KEGG_LYSINE_DEGRADATION
Homo sapiens, MSigDB 2026.2.Hs, KEGG legacy pathways

Lysine degradation

Exact source: hsa00310

Members (44):
- PLOD1 (procollagen-lysine,2-oxoglutarate 5-dioxygenase 1)
- ALDH2 (aldehyde dehydrogenase 2 family member)
- BBOX1 (gamma-butyrobetaine hydroxylase 1)
- SETD2 (SET domain containing 2, histone lysine methyltransferase)
- EHMT1 (euchromatic histone lysine methyltransferase 1)
- AADAT (aminoadipate aminotransferase)
- ALDH7A1 (aldehyde dehydrogenase 7 family member A1)
- SETD7 (SET domain containing 7, histone lysine methyltransferase)
- AASDHPPT (aminoadipate-semialdehyde dehydrogenase-phosphopantetheinyl transferase)
- EHMT2 (euchromatic histone lysine methyltransferase 2)
- DLST (dihydrolipoamide S-succinyltransferase)
- SUV39H1 (SUV39H1 histone lysine methyltransferase)
- KMT5B (lysine methyltransferase 5B)
- EHHADH (enoyl-CoA hydratase and 3-hydroxyacyl CoA dehydrogenase)
- PLOD3 (procollagen-lysine,2-oxoglutarate 5-dioxygenase 3)
- HADH (hydroxyacyl-CoA dehydrogenase)
- SUV39H2 (SUV39H2 histone lysine methyltransferase)
- SETD1B (SET domain containing 1B, histone lysine methyltransferase)
- KMT5A (lysine methyltransferase 5A)
- PIPOX (pipecolic acid and sarcosine oxidase)
- HADHA (hydroxyacyl-CoA dehydrogenase trifunctional multienzyme complex subunit alpha)
- OGDH (oxoglutarate dehydrogenase)
- TMLHE (trimethyllysine hydroxylase, epsilon)
- NSD2 (nuclear receptor binding SET domain protein 2)
- NSD3 (nuclear receptor binding SET domain protein 3)
- SETD1A (SET domain containing 1A, histone lysine methyltransferase)
- ALDH3A2 (aldehyde dehydrogenase 3 family member A2)
- ALDH1B1 (aldehyde dehydrogenase 1 family member B1)
- SETDB1 (SET domain bifurcated histone lysine methyltransferase 1)
- GCDH (glutaryl-CoA dehydrogenase)
- SETMAR (SET and mariner transposase domain methyltransferase)
- SETDB2 (SET domain bifurcated histone lysine methyltransferase 2)
- ACAT2 (acetyl-CoA acetyltransferase 2)
- PLOD2 (procollagen-lysine,2-oxoglutarate 5-dioxygenase 2)
- OGDHL (oxoglutarate dehydrogenase L)
- AASDH (aminoadipate-semialdehyde dehydrogenase)
- ACAT1 (acetyl-CoA acetyltransferase 1)
- ECHS1 (enoyl-CoA hydratase, short chain 1)
- AASS (aminoadipate-semialdehyde synthase)
- KMT5C (lysine methyltransferase 5C)
- DOT1L (DOT1 like histone lysine methyltransferase)
- NSD1 (nuclear receptor binding SET domain protein 1)
- ASH1L (ASH1 like histone lysine methyltransferase)
- ALDH9A1 (aldehyde dehydrogenase 9 family member A1)
